# TRIB3

Organism: Homo sapiens
Source: miEAA, miRTarBase mature

microRNAs (39):
hsa-miR-124-3p, hsa-miR-4516, hsa-miR-219a-5p, hsa-miR-335-5p, hsa-miR-8057, hsa-miR-6770-5p, hsa-miR-31-5p, hsa-miR-96-5p, hsa-miR-1299, hsa-miR-493-3p, hsa-miR-4722-5p, hsa-miR-940, hsa-miR-4257, hsa-miR-1237-3p, hsa-miR-4434, hsa-miR-4284, hsa-miR-3202, hsa-miR-6893-5p, hsa-miR-215-5p, hsa-miR-4533, hsa-miR-4464, hsa-miR-4782-5p, hsa-miR-5703, hsa-miR-192-5p, hsa-miR-6128,
hsa-miR-24-3p, hsa-miR-1827, hsa-miR-4748, hsa-miR-875-3p, hsa-miR-5706, hsa-miR-605-3p, hsa-miR-5000-5p, hsa-miR-6847-5p, hsa-miR-4768-3p, hsa-miR-4277, hsa-miR-516b-5p, hsa-miR-6808-5p, hsa-miR-584-3p, hsa-miR-26b-5p
